Organism: Homo sapiens
Source: Enrichr library DSigDB
Set type: genes related to a drug: targets, kinase assay hits, perturbation signatures and literature links
Resource: http://tanlab.ucdenver.edu/DSigDB/DSigDBv1.0/

Genes (18):
SLC22A2, CYP2D6, CASP3, CYP3A4, BAX, LHB, ITGB3, CASP9, CLDN8, AKT1, CYCS, CYP1A2, CLDN4, CYP2C9, CYP2C19, IGF1R, IGF1, ITGA5

Gene list: Enantone (TN) CTD 00007140
